Organism: Caenorhabditis elegans
Source: WormBase anatomy annotations

Genes expressed here (2):
- elt-1 (GATA-type domain-containing protein;Transcription factor elt-1): WBPaper00053295
- lon-3 (Cuticle collagen lon-3): WBPaper00005272

Structure: H2R.a
post-embryonic cell of pedigree H2R.a
Identifier: WBbt:0007156
Parent terms: is a post-embryonic cell
